Organism: Homo sapiens
Source: miEAA, NPInter mature

microRNAs (1):
- hsa-miR-106a-3p

microRNA set: RP11-24O6.2
